Gene list: negative regulation by host of viral transcription
Species: Homo sapiens
Database: Harmonizome dataset GO Biological Process Annotations
Description: Any process in which a host organism stops, prevents, or reduces the frequency, rate or extent of viral transcription. (Gene Ontology, GO_0043922)
Link: http://amigo.geneontology.org/amigo/term/GO:0043922
Set type: biological process
Association: gene-biological process associations from curated gene annotations
Measurement: association by literature curation

Genes (11):
CCL3, CCL5, HDAC1, HMGA2, INPP5K, JUN, POU2F3, REST, TARDBP, TFAP4, ZNF639
